GO term: mitotic DNA replication preinitiation complex assembly
Species: Xenopus tropicalis
Database: Gene Ontology annotations
Description: Any DNA replication preinitiation complex assembly that is involved in mitotic cell cycle.
Identifier: GO:1902977
Synonyms: DNA replication preinitiation complex formation involved in mitotic cell cycle; pre-IC complex assembly involved in mitotic cell cycle
Parent terms: is a DNA replication preinitiation complex assembly; is a mitotic cell cycle process; part of mitotic DNA replication
Aspect: biological process
Evidence codes: IBA biological aspect of ancestor

Genes annotated directly (1):
- cdc45 (cell division cycle 45): involved in, IBA
